# PD180778

Organism: Homo sapiens
Source: Probes & Drugs

Targets (4):
- CYP2D6 (cytochrome P450 family 2 subfamily D member 6 (gene/pseudogene)): biochemical pActivity 5.51
- KCNH2 (potassium voltage-gated channel subfamily H member 2): cellular pActivity 6.0
- SLC6A2 (solute carrier family 6 member 2): biochemical pActivity 7.05
- SLC6A4 (solute carrier family 6 member 4): biochemical pActivity 8.05
